# Xanthomatous Meningioma

Organism: Homo sapiens
Source: DisGeNET, curated associations
Class: Neoplastic Process

Associated genes (12):
- AKT1 (AKT serine/threonine kinase 1): score 0.30; CTD; 1 papers
- ALAD (aminolevulinate dehydratase): score 0.30; CTD; 1 papers
- CST3 (cystatin C): score 0.30; CTD; 1 papers
- CSTB (cystatin B): score 0.30; CTD; 1 papers
- CTSL (cathepsin L): score 0.30; CTD; 1 papers
- HES1 (hes family bHLH transcription factor 1): score 0.30; CTD; 1 papers
- NF2 (NF2, moesin-ezrin-radixin like (MERLIN) tumor suppressor): score 0.30; CTD; 1 papers
- PGR (progesterone receptor): score 0.30; CTD; 3 papers
- PTEN (phosphatase and tensin homolog): score 0.30; CTD; 1 papers
- SMO (smoothened, frizzled class receptor): score 0.30; CTD; 1 papers
- MLLT10 (MLLT10 histone lysine methyltransferase DOT1L cofactor): score 0.30; CTD; 1 papers
- BAP1 (BRCA1 associated deubiquitinase 1): score 0.30; CTD; 1 papers

UMLS: C0457190
